Organism: Homo sapiens
Source: Enrichr library lncHUB lncRNA Co-Expression
Set type: genes whose expression correlates most with the named gene across public RNA-seq samples
Resource: https://amp.pharm.mssm.edu/lnchub/

Genes (100):
- PET100 (PET100 cytochrome c oxidase chaperone)
- FDX2 (ferredoxin 2)
- LENG1 (leukocyte receptor cluster member 1)
- CDPF1 (cysteine rich DPF motif domain containing 1)
- SDHAF1 (succinate dehydrogenase complex assembly factor 1)
- ENDOG (endonuclease G)
- MMAB (metabolism of cobalamin associated B)
- COMMD4 (COMM domain containing 4)
- TSR3 (TSR3 ribosome maturation factor)
- APRT (adenine phosphoribosyltransferase)
- CHCHD5 (coiled-coil-helix-coiled-coil-helix domain containing 5)
- ETV2 (ETS variant transcription factor 2)
- REX1BD (required for excision 1-B domain containing)
- FBXL15 (F-box and leucine rich repeat protein 15)
- ANAPC11 (anaphase promoting complex subunit 11)
- PYCR3 (pyrroline-5-carboxylate reductase 3)
- SURF1 (SURF1 cytochrome c oxidase assembly factor)
- B3GAT3 (beta-1,3-glucuronyltransferase 3)
- ALKBH7 (alkB homolog 7, RNA demethylase)
- TFPT (TCF3 fusion partner)
- MRPL28 (mitochondrial ribosomal protein L28)
- TIMM10 (translocase of inner mitochondrial membrane 10)
- ROMO1 (reactive oxygen species modulator 1)
- MRPL52 (mitochondrial ribosomal protein L52)
- NDUFA11 (NADH:ubiquinone oxidoreductase subunit A11)
- NMRAL1 (NmrA like redox sensor 1)
- PEX39 (peroxisomal biogenesis factor 39)
- MRPL41 (mitochondrial ribosomal protein L41)
- VPS28 (VPS28 subunit of ESCRT-I)
- RPP25L (ribonuclease P/MRP subunit p25 like)
- CLDND2 (claudin domain containing 2)
- EXOSC4 (exosome component 4)
- COPS9 (COP9 signalosome subunit 9)
- GFER (growth factor, augmenter of liver regeneration)
- SWI5 (SWI5 homologous recombination repair protein)
- TIMM13 (translocase of inner mitochondrial membrane 13)
- MRPL54 (mitochondrial ribosomal protein L54)
- TMEM256 (transmembrane protein 256)
- TRAPPC6A (trafficking protein particle complex subunit 6A)
- LAMTOR4 (late endosomal/lysosomal adaptor, MAPK and MTOR activator 4)
- TSSC4 (tumor suppressing subtransferable candidate 4)
- UFSP1 (UFM1 specific peptidase 1)
- LSMEM2 (leucine rich single-pass membrane protein 2)
- PRADC1 (protease associated domain containing 1)
- NAA38 (N-alpha-acetyltransferase 38, NatC auxiliary subunit)
- UQCC3 (ubiquinol-cytochrome c reductase complex assembly factor 3)
- MBLAC1 (metallo-beta-lactamase domain containing 1)
- LBHD1 (LBH domain containing 1)
- AURKAIP1 (aurora kinase A interacting protein 1)
- ZNF593 (zinc finger protein 593)
- XTBD1 (XRN2 binding domain containing 1)
- PAM16 (presequence translocase associated motor 16)
- HINT2 (histidine triad nucleotide binding protein 2)
- UQCC5 (ubiquinol-cytochrome c reductase complex assembly factor 5)
- SLC33A2 (solute carrier family 33 member 2)
- FMC1 (formation of mitochondrial complex V assembly factor 1)
- MRPL55 (mitochondrial ribosomal protein L55)
- ZFTRAF1 (zinc finger TRAF-type and ring finger containing 1)
- ZNF524 (zinc finger protein 524)
- TZMP1 (transition zone microprotein 1)
- NDUFAF8 (NADH:ubiquinone oxidoreductase complex assembly factor 8)
- EDF1 (endothelial differentiation related factor 1)
- DGCR6L (DiGeorge syndrome critical region gene 6 like)
- MRPL24 (mitochondrial ribosomal protein L24)
- NUBP2 (NUBP iron-sulfur cluster assembly factor 2, cytosolic)
- LAMTOR2 (late endosomal/lysosomal adaptor, MAPK and MTOR activator 2)
- NSMCE1 (NSE1 component of SMC5/6 complex)
- MRPL23 (mitochondrial ribosomal protein L23)
- NDUFA2 (NADH:ubiquinone oxidoreductase subunit A2)
- NDUFA13 (NADH:ubiquinone oxidoreductase subunit A13)
- PPCDC (phosphopantothenoylcysteine decarboxylase)
- C19orf73 (chromosome 19 open reading frame 73)
- MCAT (malonyl-CoA-acyl carrier protein transacylase)
- ELP6 (elongator acetyltransferase complex subunit 6)
- FAM174C (family with sequence similarity 174 member C)
- NDUFB7 (NADH:ubiquinone oxidoreductase subunit B7)
- MRPL53 (mitochondrial ribosomal protein L53)
- CCDC142 (coiled-coil domain containing 142)
- SCAND1 (SCAN domain containing 1)
- UQCR11 (ubiquinol-cytochrome c reductase, complex III subunit XI)
- CLPP (caseinolytic mitochondrial matrix peptidase proteolytic subunit)
- DNLZ (DNL-type zinc finger)
- RPS19BP1 (ribosomal protein S19 binding protein 1)
- DPM3 (dolichyl-phosphate mannosyltransferase subunit 3, regulatory)
- ZNHIT1 (zinc finger HIT-type containing 1)
- CCS (copper chaperone for superoxide dismutase)
- SURF2 (surfeit 2)
- ARIH2OS (ARIH2 opposite strand lncRNA)
- MICOS13 (mitochondrial contact site and cristae organizing system subunit 13)
- NDUFB1 (NADH:ubiquinone oxidoreductase subunit B1)
- SAC3D1 (SAC3 domain containing 1)
- ELOB (elongin B)
- EMC9 (ER membrane protein complex subunit 9)
- NDUFB10 (NADH:ubiquinone oxidoreductase subunit B10)
- MRPL27 (mitochondrial ribosomal protein L27)
- COMMD5 (COMM domain containing 5)
- ZNHIT2 (zinc finger HIT-type containing 2)
- YBEY (ybeY metalloendoribonuclease)
- OXLD1 (oxidoreductase like domain containing 1)
- HDDC3 (HD domain containing 3)

Gene set: YTHDF3-AS1
